Disease: Temporomandibular Ankylosis
Species: Rattus norvegicus
Database: Rat Genome Database disease ontology annotations
Identifier: DOID:9009041
Synonyms: Ankylosis of the temporomandibular joint (TMJ)
Parent terms: is a ankylosis; is a Temporomandibular Joint Disorders
Evidence codes: IEP expression pattern

Genes annotated directly (1):
- Runx2 (RUNX family transcription factor 2): IEP PMID:36494653
